Disease: Creutzfeldt-Jakob disease
Species: Caenorhabditis elegans
Database: Alliance of Genome Resources disease annotations
Description: A rare transmissible encephalopathy most prevalent between the ages of 50 and 70 years. Affected individuals may present with sleep disturbances, personality changes, ATAXIA; APHASIA, visual loss, weakness, muscle atrophy, MYOCLONUS, progressive dementia, and death within one year of disease onset. A familial form exhibiting autosomal dominant inheritance and a new variant CJD (potentially associated with ENCEPHALOPATHY, BOVINE SPONGIFORM) have been described. Pathological features include prominent cerebellar and cerebral cortical spongiform degeneration and the presence of PRIONS. (From N Engl J Med, 1998 Dec 31;339(27))
Identifier: DOID:11949
Synonyms: CJD; Creutzfeldt Jacob Disease; Creutzfeldt Jacob syndrome; Creutzfeldt-Jakob syndrome; familial Creutzfeldt Jakob disease; familial Creutzfeldt-Jakob diseases
Parent terms: is a dementia; is a prion disease
Evidence codes: IEA electronic annotation

Associated genes (9):
- C29E4.10 (Putative galactocerebrosidase): marker via orthology, IEA based on GALC (Hsa)
- F35A5.1 (Titin-like): marker via orthology, IEA based on NEFH (Hsa)
- ftt-2 (14-3-3 domain-containing protein;14-3-3-like protein 2): marker via orthology, IEA based on YWHAG (Hsa)
- gcy-34 (Soluble guanylate cyclase gcy-34): marker via orthology, IEA based on GUCY1B1 (Hsa)
- gcy-36 (Soluble guanylate cyclase gcy-36): marker via orthology, IEA based on GUCY1B1 (Hsa)
- par-5 (14-3-3 domain-containing protein;14-3-3-like protein 1): marker via orthology, IEA based on YWHAG (Hsa)
- srp-8 (Serpin domain-containing protein): marker via orthology, IEA based on SERPINA3 (Hsa)
- unc-64 (Syntaxin-1A homolog): implicated via orthology, IEA based on STX1A (Hsa)
- Y38E10A.8 (Protein kinase domain-containing protein): implicated via orthology, IEA based on EIF2AK2 (Hsa)
